Gene list: PMC3766266-1476-4598-12-70-S2.xlsx-Versteeg GNB-GN down-Gene ID
Species: Homo sapiens
Database: Enrichr library Rummagene signatures
Study: PMC3766266
Set type: gene sets mined from supplementary tables of open-access papers
Resource: https://rummagene.com/

Labelled down (911):
DDX10, SIMC1, STXBP1, MAPK8IP3, SLC29A4, RAB27B, NDUFB9, STARD10, ATN1, ATP1B1, SLC35G2, MRPL12, FRMPD1, PEX16, QPCT, OGDHL, ASB3, SLC71A1, CGREF1, KCTD16, RNF8, PTCHD1, DOCK3, PACC1, MSH2,
CORO6, HDAC5, KYAT1, NRG3, SGSM1, DISP2, SLC9A6, DPYSL4, GNL1, SRP68, ENTPD3, GALNT11, FAM174A, NRSN2, RELL2, TMEM198, PCSK1, KIFC2, CDH8, PPP2R2C, NELFCD, GNAZ, ARHGDIG, PREPL, MLLT11,
AMN1, ACTR3B, BICDL1, HEATR5B, CHGB, ATPAF1, CAMK2B, AKR1C2, FSD1, UNC79, AGTPBP1, PPM1G, FRS3, PKIA, ERAL1, WDR47, NAPB, FAM219A, DGUOK, ASRGL1, TTC7B, PPM1E, MIMS1, CTNNBIP1, RAB33A,
PNMA2, FOXK2, PRKACB, VAT1, JAKMIP1, RNFT2, B3GAT1, UNC80, ABCB9, PGAP1, ALDH2, DNAJC6, KLHDC9, PPARGC1A, MAP6, GTF2IRD1, PHF1, ARPP21, TMIE, PTDSS1, NOL4, RIMS4, NKIRAS1, CAMTA2, GDAP1L1,
PDCD2L, TMEM237, VAMP2, PPME1, SRD5A1, CENPO, MAP3K9, ADGRL1, CNGB1, LHFPL4, TIMM22, NEXMIF, EIF4ENIF1, FAM163A, SARAF, GLS2, NUDCD3, COPG2, CARTPT, INO80C, AACS, SLC38A1, ABCB8, ARMCX5-GPRASP2, TP53I11,
QDPR, PRR7, VSTM2A, YWHAG, CCT3, ATP9A, RND2, ECHS1, TAFA1, NDFIP1, PLPP4, YWHAH, SYT17, RNF11, PANK1, GRSF1, SLC31A1, NEBL, TUFT1, PHACTR3, PPP1R26, ASTN1, AFG3L2, PPP1R3F, CLCN4,
AP3M1, ZNF821, SYBU, MEIS1, BOP1, B4GALT2, SCG2, NECTIN1, SYT4, EFNA5, ELFN1, SEMA4D, DIABLO, BMPR1B, CTNNA2, TRIM37, RNF157, TMEM130, FAIM2, TOX3, PDHX, SYT3, STMN4, LIN7B, TMX2,
ATP1A3, DHCR7, CPE, PNMA8A, CYFIP2, CEP41, NRXN2, HMCES, HID1, EBF4, PARG, XYLT1, GSDME, TMEM183BP, NSG2, OSBPL6, UBA2, WDR7, ATP5F1A, B3GALNT1, PLCB1, PGAM4, HDHD2, PTPN3, CASD1,
KHDC1L, SCN3B, APC2, ACOT7, KCNK3, SLC25A39, COX11, ELAVL3, ATAT1, SLC35B1, PPP2CA, MEIS3, PRKCE, YPEL4, SLC10A4, STK11, BTRC, USP14, NAP1L3, RASD1, TMEM25, DIRAS2, DNAJC5, PEMT, CDKL2,
GALNT13, NME7, DHPS, CNTNAP4, CACNB3, SCG5, CAMK2N2, SYT7, PAK3, TIMCC, RAC3, JAKMIP2, NRSN1, USB1, AMIGO1, KCNN2, ENHO, HAP1, CS, PGM2L1, GNAI1, ACTL6B, LRRC49, SYT5, BCL7A,
ERC2, AHI1, COPS3, ENOX1, RAB3C, DEDD2, IRS2, MPP2, DEPDC5, GALNT16, LRRC73, CLCN6, CTPS1, RIC8B, SHC2, RIMBP2, SRCIN1, CDH10, PBX3, AGAP2, TMCC2, NKRF, FKBP4, SLC1A2, SLC12A5,
TRAP1, AMPH, DTD1, SLC7A5, ELAVL4, RTL6, CACNB1, RTN2, MMP24, POLDIP2, NPLOC4, PAK1, VSNL1, SSBP2, FBXO31, TMX4, PHOX2B, SRGAP3, NTNG2, EEF1A2, CAMK2G, BTBD10, PITPNM1, NARF, MPPED2,
ADGRB2, LCMT1, CACNG2, JPT1, KLC2, ROBO2, AKR1C4, TCEAL7, PHF14, BTBD8, PDK1, TTBK2, RANGAP1, CERK, MEAF6, TSPAN7, SHANK2, SEZ6, RPRM, GPR75-ASB3, SNPH, SGSM3, ATP6V0E2, PDXP, CSPG5,
RAB3A, NELL2, SNAP47, YWHAQ, LRRC20, RHBDL3, AMER3, SLC25A4, TMEM196, MYL6B, CAMKK1, VPS53, ABAT, HCN3, FXYD6P3, CDT1, TUFM, TTC13, ARL8A, SAC3D1, AP3B2, PSEN2, GPLD1, CCM2, PPFIA3,
RASL10B, ZNF518B, CASKIN1, NBEA, SEC11C, KLHL35, AKR1C1, NNAT, NDEL1, CLSTN3, TSPYL1, DCXR, CTIF, TRMT6, NUDT10, MADD, FXYD6, CABYR, SYNGR3, WASF1, MTX2, TDRP, KCNQ5, AGBL5, SPRYD4,
NIPA1, MPP3, SLC25A44, PRC1, NSF, BCAS3, DLAT, CCDC184, BLMH, PSMG1, SH3GL2, CAMTA1, DBH, KIAA0408, CLGN, SV2A, FAM131B, TMEM163, FBXO41, DNER, ANKS3, RUVBL2, SLC4A3, CTXN1, LRRC75A,
IGFBPL1, CPSF3, RABGEF1, PAIP1, HMGA1, GDAP1, SLC25A33, COX10, ZMYND12, SLC36A4, GRHL1, BLCAP, GNB5, GPR158, STAU2, MAP2K4, SCN3A, EPHB6, SOX11, BDH1, FAM131A, TUB, ZNF365, TMEM201, REEP1,
DENND5B, GPRASP1, CELF3, CDC34, COA7, CD200, CEND1, CRMP1, RPS6KL1, SRSF12, PAM, ADCYAP1, MCM6, ZNF667, GDPD1, NT5C3B, WSB2, C2CD2L, CBX8, WDR45B, FAM216A, LCLAT1, SGIP1, BMERB1, CBX4,
RNF41, PRAF2, POMGNT2, UCHL1, B4GALT6, PPP2R5B, PLEKHA5, PSD2, FAM234B, CUEDC2, KCNB1, ATCAY, B3GAT3, CDK5R1, SVOP, NLGN2, GRIA4, WDR54, RAB15, PLD6, PSMC5, NACAD, UNC13A, STMN1, PGAM1,
HUNK, KIAA1549, UQCC1, POLR3B, FAXC, THRA, LBH, LEO1, TUBB2B, MAP7, GNAO1, GLT1D1, HOOK1, ATXN10, MARCHF4, FLVCR1, ACSL6, RGMB, PPP3CB, SNURF, ME1, ZNF280B, LINGO2, ASNS, GPR85,
UBE2T, TTC9B, ALDH5A1, PAK6, CRACD, ST7, NIPSNAP1, CCDC137, CABLES2, PEG10, NUDT11, NSG1, PIGW, ZNF853, RNF220, RGS7, PCYT2, DPYSL2, CORO2A, DUSP28, UNC119, FANCL, RAN, PAK5, MYG1,
CELF5, HMGCR, SLC26A11, ZMYND19, ENTPD6, JPH4, NPM2, CSDC2, RNMT, FNBP1L, CTH, MORN4, LETM2, FAM174B, PTGES3L-AARSD1, GPRASP2, GCH1, PTS, APBA2, SRRM4, CIAPIN1, RAD17, SPEG, RAB39B, TMEM181,
BEX1, CNTNAP2, TSPAN13, CCDC68, EID2, ALKBH5, MAPK8IP2, ADAM22, SLC7A14, DCUN1D2, TIMM17B, SH3BGRL2, ZNF512, GOSR1, TOX2, NMRAL1, GSS, MARCHF11, PLEKHA6, ZFYVE27, TERF2IP, VPS37D, SMG6, RNF182, PTPRH,
C1QBP, PLCB3, ST8SIA1, STOML1, CLPTM1L, CKAP2, CUTA, CDKN2D, EFR3B, PBX1, TM2D3, PRKCZ, BASP1, CFAP263, BEX2, PLCB4, ATP6V1B2, RUNDC3B, ASB1, AMIGO2, EPB41L1, WDR83, LRRC61, CDK5R2, RUNDC3A,
JPH3, APLP1, FBXO44, PTPRN2, PHYHIPL, PIANP, BYSL, JMJD6, TERF2, FBXL16, TMEM183A, MACO1, ANKRD39, SNAP91, KLHL14, CYB5D2, SMAP1, SCRN1, NALF1, CDR2L, TULP4, GALE, MCHR1, CTNND2, FIBP,
SYP, ELOVL4, SPOCK3, SERGEF, MAOA, CAP2, NUDT15, GPS1, GOT1, PNPO, MAP2K1, GPRIN1, MRPS26, PGAP4, KIF3C, ZNF382, KLHL12, NALCN, IL13RA2, TUBG1, FABP6, PDE4D, NAT14, DPYSL5, ERP29,
RPH3AL, KIF5C, KCNQ2, COASY, TMEM151B, LONRF2, MRPL49, CELF6, VDAC1, ADAMDEC1, STK39, SPATS2, DNAJA4, PEX11B, XK, CELF4, NEIL2, STK25, NARS1, CHGA, PPFIA4, TTC9, NDUFA9, UBE2D2, HAGH,
NUP88, MAPK12, ENO2, COCH, SCAMP5, ANKRD54, STRBP, ECE2, RSAD1, TPPP, DGAT2, PFKP, CCT6A, RUNDC1, MAB21L1, INTS2, MEIS3P2, KCTD2, FAM241B, BRD9, DLG2, TSG101, SFXN1, ATP6V1H, ARG2,
TUBB2A, TACO1, MAP7D1, PRKAR2B, GDI1, EIPR1, NGRN, FN3KRP, AAK1, PMPCB, RIMS2, LRP8, KBTBD11, GRK6, ARFGEF2, PRKACA, DUS4L, SCO1, TAGLN3, MOAP1, KBTBD7, RRP36, TFR2, SULT4A1, KHDC1,
NECAP1, CPT1C, NCALD, BSCL2, SLC35B4, PITPNC1, MDH2, FNDC9, GPR19, RIOK1, ICA1, PRPF40B, ZCCHC18, MANEAL, RBKS, SAMD14, INA, AARSD1, CCT7, PPA1, COX5A, TMEM108, PTPRD, PAFAH1B3, IL17D,
DIPK1A, GOT2, PRCD, FASTKD5, PCSK1N, FXR2, KIF26A, CSRNP3, NARS2, VPS4B, MAPK7, ZCCHC3, DCLK1, SLC4A1AP, UNC5D, BUB1B-PAK6, CDK5, F12, SIX3, ATPAF2, FAM169A, DDX25, HIP1R, ATP6V1G2, CHMP7,
TSPYL5, CACNA1B, ASPHD2, ATP6V0B, RAB3B, SNRPN, MARK1, ACACA, HARS1, CLDN12, SCG3, TUBG2, CCT5, SEC61A2, SLC2A6, MAP7D2, HAND2, ACAT2, HPCAL4, MTUS2, OXCT1, CPLX2, KLHL13, ZNF622, GPR162,
ADD2, DNAJC9, PYCR1, SS18L1, FBXW8, NKAIN1, ATP5F1B, PTPRN, GATA3, ZNRF1, RIPPLY2, FMN1, KLHL23, CACNG4, AGK, LRRC47, ONECUT2, CCDC112, PPP1R37, GRIA2, OLA1, GABRB3, RPP25, CACNB2, HS6ST3,
DHRS13, MATCAP2, MIEF1, MPV17, SLC6A15, AMPD2, SLC25A12, SLC25A11, ZNF804A, MLST8, CDH18, CARMIL2, DLG4, GOLGA7B, DDHD2, GNG4, CPLX1, MYT1, AKR1C3, POLR3A, PSMD11, KIFBP, TBC1D24, MCM2, SNF8,
SYT13, SLC8A3, ZDHHC18, PODXL2, TUSC3, GLOD4, RIMS1, TBPL1, TTC19, TPI1, B3GNT4, EFNB3, SLC18A3, CFAP20, LRRN3, RIMS3, CENPV, CCDC136, ADCYAP1R1, RNF112, FBXO16, GARNL3, DACT3, WRNIP1, UQCC2,
ASPHD1, TH, DMTN, TMEM35A, RNF187, SNAP25, REEP2, CALY, RBM24, ST8SIA3, LYSMD1, ORAI2, BTBD9, RAMP1, TMOD1, COPRS, DNM1L, SEC23B, MAP1LC3A, SSX2IP, RAB11FIP4, RRAGD, MEIS3P1, MED9, DUSP26,
EPHA10, TSPYL6, PCLO, TSPYL4, RIT2, PHOX2A, ZCCHC12, ZNF827, KCNH2, RAP1GAP2, CHD5
